Set: PBMC-L3-Conventional Dendritic Cell 2 2
Species: Homo sapiens
Database: Enrichr library Azimuth 2023
Set type: marker genes of a cell type
Resource: https://azimuth.hubmapconsortium.org/

Genes (9):
BASP1, CD1C, CD74, CLEC10A, ENHO, HLA-DPA1, HLA-DPB1, HLA-DQA1, PLD4
